Organism: Homo sapiens
Source: Harmonizome dataset CCLE Cell Line Gene Expression Profiles
Set type: cell line
Association: gene-cell line associations by differential expression of gene across cell lines
Measurement: gene expression by microarray

High expression (166):
CDO1, EFCAB5, SMR3B, LOC100507564, LEMD1, ADAMTS9-AS1, ZNF300P1, PDPN, VN1R5, BAIAP2, EMCN, SMR3A, WBP2, ZFP28, LVRN, SF3B5, PCDHGA1, JMJD6, RNF213, NSRP1, ZNF542P, NUP85, RNF212, AFAP1L1, EYA2,
WFDC11, PHACTR2, ALYREF, LOC100506236, UTRN, LOC284080, HINT2, SEC14L1, HRH1, C6orf52, S100A13, SIM1, FAM107A, SCN1B, RMDN3, SAP30BP, IDO1, SERTAD4-AS1, DIRC1, SIAH3, NOG, PDE7B, RARRES2, ARPC5, ZNF582,
ZNF781, LGR6, SRP68, NOSIP, ZNF540, COG1, GUK1, WNT7A, ZNF404, ZNF471, GGA3, SPON1, LYPD5, SMOC2, ZFP30, CDC42EP4, ATG5, AP2M1, LOC100505715, ECSCR, CDH13, ZNF470, FGF18, ITGB8, BTF3,
CDH5, CCNA1, GOSR1, ZNF185, METRNL, DHH, C15orf62, VCF1, NXNL2, FUCA2, JPT1, GNAT2, FXYD7, SLCO6A1, PTPRB, OPRPN, LOC100129098, SLC26A11, PSMC5, NPTX2, GABRA6, OMG, LRRC59, TRIM47, NTNG1,
MAP3K3, WDR45B, LGALS3BP, HGS, TMEM100, ATG12, TMEM88, DGKH, MYL2, POLR1F, COMMD10, CD1D, H3-3B, MAJIN, CHMP2A, TMEM196, IQCK, CXCL6, CLTA, SHISA3, FN3KRP, CRLF1, KIF6, QSOX1, PDE1C,
TBX20, PSMD2, SPIC, SLITRK5, PCDHGB5, CDR2L, STN1, LOC100506272, ADCYAP1, RFPL2, PML, C1QTNF2, PRPSAP1, TRDN, TRBV25-1, CLDN16, LOC728485, SOX17, STRADA, PLVAP, LHX1, CNIH3, AFAP1L2, AJAP1, MGC2889,
GJA4, PCMT1, SFTA1P, ADGRG2, CTNNA1, GNGT1, SDCCAG8, TEFM, DMRT1, H2BC17, PHC3, ARL2BP, FRG2C, LOC100507384, ZBED10P, ZNF585B

Low expression (500):
MAP4K5, DMAC2L, ZNF587, ZNF587B, GP9, ZNF8, ARFIP1, TTC41P, FRMD1, HOXA-AS3, XBP1, ZIC5, SHC2, BAALC-AS2, ST6GAL2, ZIM2, TLR7, SULT2A1, LINC00543, ARHGAP9, PDILT, LINC02210, DCD, HLCS, PHF12,
CYB561D1, MYPOP, MYO1A, RAB11B, C6orf136, KRT72, SMG6, URI1, KIZ, ZNF274, ZNF552, NLK, CCDC97, TFAP2E, SAV1, GPR50, GPR31, ANKAR, IL2RA, ZNF776, NTRK1, C19orf47, SNCB, MIAT, H1-7,
EHMT1, SLC6A18, USP22, ATP10B, GAPDHS, HMHB1, REG3G, LZTS1, DYDC2, SLC22A23, TSLIG3C, SKIC2, FAM9A, LOC400958, JARID2-AS1, LINC00523, RBM46, PRM1, SOFU1, DNAAF8, C3AR1, PITX3, SGSM1, SIT1, TAGAP,
IRAG1, RLN3, DORIP1, FAM217A, GRIA1, DBIL5P, BMP8A, GUCY2C, CCDC42, CTRB2, PERM1, DPEP1, MAP2K7, CCDC78, TRIM10, ALOX12P2, RALGAPA2, SLC22A17, GMIP, ALDH16A1, HHATL, LANCL1, NXPH4, LOC284837, JAKMIP3,
ELF4, REX1BD, SPATS1, AMPD1, OPA3, FBP2, WNK2, MUC2, LOC100286925, KRT9, TTC5, KPTN, WDR48, TMPRSS11E, CEND1, DYRK1A, ZFAND4, KLHL11, ZFP64, DEPDC4, PADI3, BORCS5, MMP27, PLPPR1, TEX101,
LOC100131496, C3orf22, U2AF1L4, CCN5, LOC283194, FHIP1B, TRIM39, FAM217B, HTR1F, GFOD2, ZNF554, HERC1, OPRM1, PFDN6, TAFA2, NOSTRIN, TASP1, OLFM3, SERPINF1, GARIN2, LZTR1, WFIKKN1, FAM184B, CFAP74, IRGQ,
NRDE2, MAN2B1, SPATC1, CDHR5, KLRB1, DHRS7B, PADI4, ARID3A, PRAP1, LY6S-AS1, KIAA1755, WFDC10A, FOXA2, CDX4, ACSM5, CHD6, DNAJC28, FATE1, ZNHIT3, RHBDD3, SAMD4B, BOD1L2, GATA5, WDR4, ARMC3,
FDCSP, ALDOB, KLHL42, GDF3, ELF5, GLOD5, GRIA3, KYAT3, TCL1B, MRPS35, RHAG, PRDM12, ERMN, TEX47, JMJD4, GKN2, IL38, PIGH, PROX2, ZNF2, NIN, CIMIP4, LHPP, EVI5L, LRRC3,
PIH1D1, FBXO25, PROP1, LMO1, DSG1, SYNDIG1, KRT31, TP73, CDSN, GNMT, SHBG, LILRA1, ATXN3, RGR, INSL3, RBFOX3, BCAN, LDAH, LRRN4CL, LOC441025, LRRC74A, CDH7, GAD2, ZBTB7C-AS2, AMIGO3,
CCDC141, CCRL2, ZNF385C, TSPAN31, WWOX, RAB2B, HCRT, CD37, INSYN1, LRFN1, MED29, MRE11, RASGRP4, LOC255654, GCGR, POU2AF1, LINC00112, MIR497HG, SIRAL2, TINCR, SPATA45, HSD17B4, MYBPC1, C6orf47, ABCB4,
NXNL1, ART1, INSR, DIP2A, SLIT1, CLBA1, FCAR, SPMIP9, SLC30A2, CCDC61, PARP11, LY6H, PGLYRP3, GPR162, DNAH1, YDJC, LYVE1, ADCK1, ZNF586, LCN15, FAM43B, FOXN1, LARGE2, SERPINI2, SYN1,
KNCN, SLC6A19, KLHDC7B, PPM1J, MYH7B, FAM170B, IHH, SCN10A, TMEM182, HES2, RHCG, CHURC1, CRTC1, SARS2, SDHAF1, DAND5, UNC119, GGT6, OPALIN, THAP7, BTBD9, CCDC70, CRABP1, COLQ, PTPN7,
KCNH6, KHDC1L, BCORL1, DLL3, DNAI7, LINC00593, COL27A1, STPG3, TMEM161A, BAZ1A, TMED1, ADGRE3, CHST4, SPRN, UPRT, SLC13A3, ADORA2A, DHRS7, TCP11L2, TMEM120B, SLITRK2, SPG21, CFLAR-AS1, HEPACAM, PROSER3,
SLC39A9, FPGT, SLC9A9, SCAI, VGF, LOC100505774, PHF24, FBXL20, CNBD1, RING1, SLC25A35, GPR45, IKZF4, MDS2, TGM5, CCR1, RORC, ABCC2, PCNT, RHOXF1, ODAM, GNA14, TMEM256, SGCD, CCNB1IP1,
UBQLN3, ADAM2, CETP, MPND, LINC00482, DUSP9, MAST3, TTLL6, FBXL9P, GALNT8, ARG1, ALPL, SYP, LOC100505515, WDPCP, RNF32, SLCO1B1, C1orf87, NODAL, ACADS, MICOS13, RHBDL1, SLC10A2, SPIB, FBXL21P,
PDCD1, RALGPS1, RABGGTA, CCDC63, MGC15705, XYLB, CPT2, MARCHF10, SLC30A3, MINDY3, TRIM68, LOC400794, MAGEL2, PANX2, VIPAS39, UBA5, ZNF341, IFT27, ZNF329, HORMAD2, DCAF4, IRF5, SLC35E1, SUZ12, ZNF561,
ACTR3B, TAAR5, CBX8, PKLR, CCL17, LINC00685, GK, ZDHHC15, NEUROD6, REXO1, ZBTB9, SPSB4, OLFM1, ESRRA, SIGLEC11, LMCD1, COL23A1, MAPK8, TEKTL1, LRFN5, DHRS9, KLK6, MTX2, GNG3, DLK1,
ART3, KRT37, RNF214, APOBEC3A, PEX26, MANEAL, C16orf86, CLVS1, ARSA, NKAPD1, SRSF5, RNF41, TMEM143, MYRF-AS1, INPP5D, APOB, SLC7A8, FCN1, ERAL1, SIRPD, WNT9B, MS4A14, DMAC2, TRAV13-2, HCG18,
ATXN7L3, HNF4A, DTWD2, ARHGEF9, OTX1, GNPTAB, TNN, S100A8, SOX14, PRDM15, FBXO41, CARD18, WNT4, MAGEB18, PPM1A, CIAO1, CACNG2, DHRS11, FGF23, C19orf44, SHF, CD8A, SLC13A5, SULT1C2, LOC100506834,
CROCC, GNAT3, GSR, NLRP13, MPV17L2, KRT14, UGT2B4, ADAM7, NPY4R, OPTC, COX10, PGAP2, STAT4, CNKSR2, OR2H2, SLC46A1, LUZP4, GCDH, AFM, PSD2, TRBV7-8, ANKUB1, KRTAP17-1, LINC00515, DCST2

Set: COV504
cell line derived from ovary (Cancer Cell Line Encyclopedia)
